microRNA set: Folate-Alcohol and Cancer Pathway Hypotheses
Species: Homo sapiens
Database: miEAA, miRPathDB WikiPathways mature

microRNAs (2):
hsa-miR-3145-5p, hsa-miR-4715-3p
